Organism: Homo sapiens
Source: Harmonizome dataset ENCODE Transcription Factor Binding Site Profiles (part 3 of 3)
Set type: transcription factor binding site profile
Association: gene-transcription factor binding site profile associations by binding of transcription factor near transcription start site of gene in cell line
Measurement: transcription factor DNA-binding by ChIP-seq

Genes, continued:
PRMT9, PRND, PRNT, PROB1, PRODH2, PRORSD1P, PRP4K, PRPF18, PRPF38A, PRPF4, PRPF40A, PRPF40B, PRPF6, PRPH, PRPS2, PRR12, PRR14, PRR16, PRR18, PRR5, PRR7, PRRC2C, PRRG4, PRSS1, PRSS12,
PRSS27, PRSS30P, PRSS33, PRSS35, PRSS48, PRSS50, PRSS56, PRTFDC1, PRUNE1, PRXL2A, PRXL2C, PSCA, PSD3, PSEN2, PSG1, PSG10P, PSG11, PSG2, PSG3, PSG5, PSG6, PSG9, PSMA1, PSMB4, PSMB5,
PSMB7, PSMB8, PSMC3IP, PSMC4, PSMC5, PSMD1, PSMD11, PSMD3, PSMD6, PSMD9, PSME3, PSME3IP1, PSME4, PSMG2, PSMG3, PSORS1C2, PSRC1, PSTK, PSTPIP2, PTBP3, PTDSS2, PTEN, PTGDS, PTGER1, PTGER4,
PTGR1, PTGR2, PTGS2, PTH2, PTHLH, PTK2, PTK6, PTMA, PTMS, PTP4A2, PTPN11, PTPN13, PTPN18, PTPN6, PTPN7, PTPN9, PTPRCAP, PTPRD, PTPRE, PTPRF, PTPRG, PTPRJ, PTPRK, PTPRM, PTPRS,
PTPRU, PTRHD1, PUF60, PUM2, PURA, PUS7L, PVALEF, PVRIG, PWWP2A, PWWP2B, PXDC1, PXK, PXMP2, PXN, PXYLP1, PYCR3, PYGB, PYGO2, PYM1, QDPR, QPCTL, QRFP, QRICH1, QSER1, QSOX2,
QTMAN, QTRT1, R3HCC1, R3HDM1, RAB10, RAB11A, RAB11FIP3, RAB12, RAB13, RAB14, RAB18, RAB1A, RAB21, RAB23, RAB24, RAB27A, RAB29, RAB2B, RAB31, RAB32, RAB33B, RAB39A, RAB3A, RAB3C, RAB3IP,
RAB40C, RAB42, RAB4A, RAB4B, RAB4B-EGLN2, RAB5IF, RAB6A, RAB8A, RABAC1, RABEPK, RABGGTA, RABIF, RAC3, RACGAP1P1, RAD51, RAD51D, RAD51L3-RFFL, RAD52, RAD54L, RADIL, RAET1K, RAI1, RALBP1, RALGAPA1, RALGDS,
RALGPS2, RAMP1, RAMP2, RAN, RANBP1, RANBP10, RAP2B, RAP2C, RAPGEF3, RAPGEF6, RARRES1, RARS1, RASA4CP, RASAL1, RASAL2, RASD1, RASGEF1A, RASGEF1B, RASGEF1C, RASGRP1, RASGRP2, RASIP1, RASL11A, RASSF2, RASSF5,
RASSF7, RAVER2, RAX, RBBP5, RBCK1, RBFA, RBIS, RBL1, RBM10, RBM12B, RBM12B-AS1, RBM14, RBM14-RBM4, RBM15, RBM15B, RBM17, RBM19, RBM22, RBM34, RBM38, RBM45, RBM47, RBM48, RBM4B, RBM8A,
RBPJL, RBPMS, RCAN2, RCBTB1, RCC2, RCCD1, RCHY1, RCN2, RCOR1, RCOR2, RCOR3, RCVRN, RDH10, RDH5, RDX, REEP5, REEP6, RELCH, RELL2, RELN, RELT, REPS1, RERE, RERG, RET,
RETREG2, REV1, REV3L, REX1BD, REXO1, RFFL, RFK, RFX2, RFX7, RFXAP, RGCC, RGL2, RGMA, RGMB, RGPD5, RGPD8, RGS10, RGS3, RGS6, RGS7BP, RGS9, RHBDD1, RHCG, RHEB, RHEBL1,
RHOA, RHOBTB3, RHOC, RHOF, RHOG, RHOQ, RHOT1, RHOT2, RHOV, RIC1, RIC3, RICTOR, RIDA, RIF1, RILP, RILPL1, RILPL2, RIMS1, RINL, RINT1, RIOK1, RIOX2, RIPOR2, RIPOR3, RIPPLY3,
RIT1, RLBP1, RLF, RMC1, RMDN1, RMI2, RMRP, RNASE7, RND2, RND3, RNF10, RNF122, RNF123, RNF126, RNF135, RNF138, RNF138P1, RNF139, RNF141, RNF144A, RNF146, RNF150, RNF17, RNF170, RNF19B,
RNF207, RNF214, RNF215, RNF216, RNF216P1, RNF224, RNF39, RNF4, RNF41, RNF43, RNF7, RNFT2, RNLS, RNPEP, RNPEPL1, RNU11, RNU4ATAC, RNU5D-1, RNU5E-1, RNU6ATAC, ROBO3, ROM1, ROMO1, ROR1, ROR2,
RP2, RP9, RP9P, RPAP3, RPGR, RPIA, RPL10, RPL10A, RPL11, RPL15, RPL18A, RPL23A, RPL23AP82, RPL26, RPL26L1, RPL27, RPL32, RPL32P3, RPL35, RPL36, RPL36A, RPL36A-HNRNPH2, RPL36AL, RPL38, RPL39,
RPL39L, RPL41, RPL5, RPL7, RPLP0, RPN2, RPP14, RPP25, RPP25L, RPP30, RPP40, RPPH1, RPRM, RPRML, RPS14, RPS15, RPS19, RPS2, RPS20, RPS21, RPS24, RPS26, RPS27L, RPS28, RPS29,
RPS3A, RPS4X, RPS6KA2, RPS6KA5, RPS6KC1, RPSA, RPSAP52, RPUSD4, RRAD, RRAGA, RRAGB, RRAGD, RRBP1, RREB1, RRM2, RRP1, RRP12, RRP9, RRS1, RSAD1, RSBN1L, RSF1, RSKR, RSL24D1, RSPH6A,
RSPRY1, RSRP1, RTCB, RTKN, RTL10, RTL8A, RTN2, RTN3, RTN4, RTN4R, RTN4RL1, RTN4RL2, RTP3, RUBCN, RUFY2, RUFY4, RUNDC1, RUNX1, RUNX3, RUSC1-AS1, RUSC2, RUVBL2, RWDD3, RWDD4, RXFP3,
RYBP, RYR2, RYR3, S100A1, S100A10, S100A14, S1PR4, SAA3P, SAAL1, SACK1D, SACK1H, SAE1, SALL4, SAMD10, SAMD15, SAMD3, SAMD4A, SAMD4B, SAMD5, SAMHD1, SAPCD2, SARAF, SARS2, SAT1, SATB2,
SATL1, SAXO4, SAXO5, SBF1, SCAF11, SCAF4, SCAF8, SCAI, SCAMP1, SCAND1, SCAP, SCARA5, SCARNA11, SCARNA16, SCARNA2, SCGB1C1, SCGB2A1, SCGB2A2, SCN3A, SCN5A, SCN8A, SCNN1G, SCO2, SCRIB, SCRN1,
SCRN2, SCUBE2, SCUBE3, SDC1, SDF2L1, SDHA, SDHAF1, SDHAF2, SDHAF3, SDHAF4, SDHAP1, SDHAP3, SDHC, SDHD, SDK1, SEC13, SEC14L1, SEC14L5, SEC23A, SEC24B, SEC24B-AS1, SEC31B, SEC61A2, SEC62, SECISBP2,
SECISBP2L, SEL1L3, SELENOK, SELENOM, SELENON, SELENOS, SELENOT, SELENOV, SELL, SELPLG, SEMA3G, SEMA4C, SEMA4F, SEMA5A, SEMA5B, SEMA6A, SEMA6B, SENP3, SENP3-EIF4A1, SEPHS2, SEPT5-GP1BB, SEPTIN11, SEPTIN2, SEPTIN4, SEPTIN6,
SEPTIN7P9, SEPTIN9, SERF2, SERHL2, SERPINB1, SERPINB8, SERPINB9, SERPIND1, SERTAD1, SERTAD2, SERTAD3, SESN1, SESN3, SETBP1, SETD2, SETD3, SETD6, SETDB2, SF3A2, SF3A3, SFI1, SFMBT1, SFN, SFR1, SFRP4,
SFT2D3, SFTPA1, SFTPA2, SFXN2, SFXN4, SGCE, SGCZ, SGF29, SGMS1, SGPL1, SGPP1, SGSM3, SGTA, SH2B3, SH2D4B, SH2D5, SH3BGR, SH3BP2, SH3BP5L, SH3GL1, SH3GLB1, SH3GLB2, SH3RF1, SH3RF3, SH3TC1,
SH3YL1, SHB, SHBG, SHC3, SHFL, SHISA3, SHISA6, SHMT1, SHROOM1, SHROOM3, SIAH2, SIDT1, SIGLECL1, SIK1, SIK2, SIN3A, SINHCAF, SIPA1, SIRAL1, SIRT4, SIRT5, SIX4, SIX5, SKA3, SKI,
SKIC3, SKIC8, SKIL, SLAIN1, SLAIN2, SLC10A2, SLC11A2, SLC12A2, SLC12A3, SLC12A5, SLC12A9, SLC13A5, SLC14A1, SLC14A2, SLC15A4, SLC16A10, SLC16A12, SLC16A14, SLC16A6, SLC16A9, SLC17A5, SLC17A7, SLC17A9, SLC18A1, SLC18B1,
SLC19A1, SLC19A2, SLC1A2, SLC1A4, SLC20A1, SLC22A15, SLC22A16, SLC22A23, SLC23A3, SLC24A3, SLC25A1, SLC25A10, SLC25A15, SLC25A17, SLC25A19, SLC25A22, SLC25A23, SLC25A28, SLC25A33, SLC25A37, SLC25A38, SLC25A4, SLC25A42, SLC25A44, SLC25A45,
SLC25A48, SLC25A5, SLC25A5-AS1, SLC25A51, SLC26A10P, SLC26A2, SLC26A4, SLC26A5, SLC26A6, SLC27A2, SLC27A3, SLC27A4, SLC27A5, SLC28A2, SLC29A3, SLC2A1, SLC2A11, SLC2A13, SLC2A14, SLC2A3, SLC2A4, SLC2A4RG, SLC2A7, SLC2A8, SLC30A1,
SLC30A10, SLC30A4, SLC30A5, SLC30A9, SLC31A2, SLC32A1, SLC33A2, SLC35A1, SLC35B1, SLC35B2, SLC35B4, SLC35D1, SLC35D3, SLC35E4, SLC35F1, SLC35F2, SLC35F3, SLC36A1, SLC37A2, SLC37A3, SLC37A4, SLC38A1, SLC39A1, SLC39A13, SLC39A14,
SLC39A8, SLC43A1, SLC43A2, SLC44A1, SLC45A3, SLC46A3, SLC47A2, SLC48A1, SLC4A10, SLC4A2, SLC4A8, SLC50A1, SLC5A3, SLC5A5, SLC60A2, SLC61A1, SLC66A2, SLC66A3, SLC6A17, SLC6A2, SLC6A4, SLC6A6, SLC6A8, SLC6A9, SLC75A1,
SLC7A1, SLC7A11, SLC7A6, SLC7A7, SLC8B1, SLC9A1, SLC9A4, SLC9A5, SLC9A7, SLC9A8, SLC9C1, SLCO3A1, SLCO4C1, SLF1, SLFN5, SLIT3, SLITRK5, SLTM, SMAD1, SMAD2, SMAD3, SMAD7, SMAGP, SMAP1, SMAP2,
SMARCA2, SMARCC2, SMARCD1, SMARCD2, SMCO4, SMCP, SMG1, SMG7, SMG7-AS1, SMIM11, SMIM12, SMIM13, SMIM29, SMIM3, SMIM45, SMIM5, SMIM7, SMIM8, SMNDC1, SMOC1, SMPD2, SMPD4, SMPDL3A, SMTN, SMYD5,
SNAI1, SNAI2, SNAI3, SNAP91, SNAPC4, SNAPC5, SNAR-C4, SNAR-G1, SNAR-H, SNCG, SND1, SNHG11, SNHG12, SNHG20, SNHG28, SNHG4, SNHG5, SNHG7, SNHG9, SNORA10, SNORA13, SNORA16A, SNORA17A, SNORA17B, SNORA24,
SNORA44, SNORA6, SNORA61, SNORA64, SNORA68, SNORA70, SNORA71D, SNORA71E, SNORA78, SNORA7A, SNORA84, SNORD116-3, SNORD116-9, SNORD124, SNORD139, SNORD1C, SNORD32A, SNORD33, SNORD34, SNORD35A, SNORD36A, SNORD36C, SNORD42B, SNORD4A, SNORD50A,
SNORD50B, SNORD54, SNORD59A, SNORD59B, SNORD60, SNORD83A, SNORD83B, SNPH, SNRNP27, SNRNP48, SNRPA, SNRPC, SNRPD1, SNRPD2, SNRPE, SNRPF, SNUPN, SNX1, SNX10, SNX11, SNX13, SNX15, SNX16, SNX17, SNX18,
SNX19, SNX2, SNX25, SNX33, SNX4, SNX5, SNX7, SOAT1, SOBP, SOCS1, SOCS2, SOCS3, SOD2, SORCS2, SORCS3, SORD, SORL1, SOS1, SOST, SOX12, SOX15, SOX17, SOX21, SOX30, SOX4,
SP1, SP140, SP3, SP4, SP5, SP8, SP9, SPACDR, SPAG1, SPAG4, SPART-AS1, SPAST, SPATA17, SPATA19, SPATA20, SPATA24, SPATA2L, SPATS2, SPATS2L, SPDL1, SPECC1, SPEF2, SPEG, SPEN, SPEN-AS1,
SPG11, SPG7, SPHK1, SPIDR, SPIN1, SPMIP4, SPN, SPNS1, SPO11, SPOCD1, SPOCK1, SPP1, SPPL3, SPR, SPRED1, SPRED2, SPRING1, SPRTN, SPRY1, SPRY2, SPRY4, SPRYD7, SPSB2, SPSB3, SPSB4,
SPTAN1, SPTB, SQOR, SRCIN1, SRD5A1, SRD5A3, SRF, SRGAP1, SRGAP3, SRM, SRP54, SRP9, SRPK3, SRPX, SRRM1, SRRM3, SRRM4, SRRT, SRSF10, SRSF3, SRSF4, SRSF8, SRSF9, SRXN1, SSBP1,
SSBP2, SSBP3, SSBP4, SSH2, SSNA1, SST, SSTR2, SSU72, SSX2IP, ST3GAL1, ST3GAL4, ST3GAL5, ST6GAL1, ST6GALNAC2, ST6GALNAC4, ST6GALNAC5, ST8SIA1, ST8SIA6, STAG1, STAG2, STAG3L4, STAM2, STARD10, STARD7, STARD9,
STAT3, STAT6, STAU2, STBD1, STEAP1, STEAP1B, STEAP2, STEAP3, STIM1, STIM2, STIP1, STK10, STK17A, STK17B, STK25, STK3, STK32B, STK38, STK39, STK4, STKLD1, STMP1, STOML1, STOML2, STPG1,
STPG2, STRA13, STRADB, STRIP2, STUM, STX10, STX11, STX16, STX16-NPEPL1, STX3, STX4, STX6, STX8, STXBP2, STXBP3, STXBP4, STYK1, SUCO, SUDS3, SUFU, SUGCT, SUGP1, SUGT1, SUGT1P3, SULF2,
SUMO1, SUMO2, SUN1, SUOX, SUPT3H, SURF1, SURF2, SURF4, SUSD2, SV2B, SVIL, SVIP, SWT1, SYCE3, SYCP2L, SYDE2, SYK, SYMPK, SYN3, SYNDIG1L, SYNE2, SYNGAP1, SYNJ2, SYNM, SYNRG,
SYPL1, SYS1, SYS1-DBNDD2, SYT12, SYT17, SYT7, SYT8, TAB1, TAB2, TACR1, TADA1, TADA2A, TADA2B, TADA3, TAF10, TAF12, TAF15, TAF1C, TAF3, TAF5, TAF6L, TAF7, TAFA2, TAFA3, TAFA5,
TAGLN, TAGLN2, TALDO1, TAMM41, TARBP1, TARBP2, TARS3, TAS1R1, TAS2R4, TASOR2, TATDN1, TAX1BP1, TBC1D1, TBC1D10A, TBC1D10B, TBC1D10C, TBC1D14, TBC1D16, TBC1D2, TBC1D21, TBC1D24, TBC1D25, TBC1D2B, TBC1D4, TBC1D8,
TBC1D9B, TBCA, TBCB, TBCD, TBK1, TBL2, TBPL1, TBPL2, TBX1, TBX10, TBX18, TBX21, TBX3, TBX6, TCAF1, TCAIM, TCAM1P, TCAP, TCEA2, TCERG1, TCF12, TCF7L1, TCL1A, TCN2, TCP11,
TCTA, TCTN3, TDP1, TDP2, TDRD3, TDRD7, TEC, TEDC1, TEDDM1, TEKT4, TELO2, TEN1, TEN1-CDK3, TENM4, TENT4B, TENT5A, TERC, TERF2, TESK1, TESK2, TESMIN, TET2, TEX261, TEX264, TFAM,
TFAP2A, TFAP2C, TFAP4, TFE3, TFEB, TFG, TGFA, TGFB1, TGFB3, TGFBR1, TGFBR2, TGIF2-RAB5IF, TGM2, TGS1, TH, THADA, THAP1, THAP10, THAP11, THAP12, THAP2, THAP3, THAP6, THAP8, THBD,
THBS1, THBS3, THEM4, THEM6, THOC2, THRA, THRAP3, THRB, THUMPD1, THYN1, TICAM2, TIGD1, TIGD2, TIGD4, TIGD6, TIMCC, TIMELESS, TIMM22, TIMM44, TIMM8B, TIMP2, TINF2, TIPARP, TIPARP-AS1, TIPE2,
TIPRL, TK1, TK2, TLCD1, TLCD3B, TLCD4-RWDD3, TLCD5, TLE1, TLE3, TLE5, TLL2, TLR10, TLR3, TLR5, TLR6, TLX3, TM2D2, TM2D3, TM6SF1, TM7SF2, TM7SF3, TMBIM1, TMBIM4, TMBIM6, TMC4,
TMC5, TMC6, TMC7, TMC8, TMCC2, TMCC3, TMCO1, TMCO4, TMCO6, TMED3, TMED5, TMED8, TMEM102, TMEM106A, TMEM106B, TMEM106C, TMEM108, TMEM109, TMEM11, TMEM116, TMEM120B, TMEM121, TMEM121B, TMEM123, TMEM127,
TMEM128, TMEM131L, TMEM134, TMEM141, TMEM145, TMEM150A, TMEM158, TMEM161A, TMEM164, TMEM167A, TMEM167B, TMEM170A, TMEM175, TMEM179B, TMEM18, TMEM184A, TMEM185B, TMEM192, TMEM200C, TMEM201, TMEM204, TMEM208, TMEM214, TMEM215, TMEM219,
TMEM220, TMEM221, TMEM223, TMEM230, TMEM238, TMEM239, TMEM242, TMEM243, TMEM248, TMEM253, TMEM255A, TMEM255B, TMEM260, TMEM263, TMEM266, TMEM267, TMEM272, TMEM31, TMEM33, TMEM35B, TMEM38A, TMEM41A, TMEM44, TMEM50A, TMEM50B,
TMEM51, TMEM51-AS1, TMEM60, TMEM63A, TMEM63B, TMEM64, TMEM65, TMEM68, TMEM70, TMEM74B, TMEM80, TMEM82, TMEM92, TMEM95, TMOD1, TMOD4, TMPO, TMPRSS9, TMSB10, TMT1B, TMTC2, TMTC4, TMX4, TNFAIP3, TNFAIP8,
TNFAIP8L2-SCNM1, TNFRSF10B, TNFRSF10D, TNFRSF11A, TNFRSF12A, TNFRSF13C, TNFRSF14, TNFRSF21, TNFSF13B, TNIK, TNIP2, TNK2, TNKS, TNNI2, TNNT2, TNNT3, TNPO3, TNR, TNS2, TOMM20L, TOMM22, TOMM40L, TOMM5, TOMM6, TONSL,
TOP2A, TOP2B, TOR1AIP1, TOR1AIP2, TOR2A, TOX, TOX2, TOX4, TP53, TP53BP1, TP53BP2, TP53I11, TP53I13, TP53I3, TP53RK, TPD52, TPD52L1, TPD52L2, TPGS1, TPGS2, TPH2, TPI1P2, TPM4, TPMT, TPPP3,
TPR, TPRA1, TPST1, TPT1, TPX2, TRA2B, TRABD2A, TRAF1, TRAF3IP2-AS1, TRAF6, TRAK2, TRAM1, TRAM2, TRAPPC1, TRAPPC10, TRAPPC11, TRAPPC12, TRAPPC13, TRAPPC2L, TRAPPC3, TRAPPC5, TRAPPC6A, TRAPPC8, TREML5P, TREX1,
TRHDE, TRIB1, TRIB2, TRIB3, TRIL, TRIM13, TRIM14, TRIM17, TRIM23, TRIM24, TRIM36, TRIM37, TRIM4, TRIM45, TRIM46, TRIM47, TRIM5, TRIM52, TRIM58, TRIM65, TRIM8, TRIM9, TRIO, TRIOBP, TRIR,
TRMO, TRMT11, TRMT112, TRMT1L, TRMT2A, TRMT44, TRPC3, TRPC4AP, TRPT1, TRPV2, TRRAP, TSC2, TSC22D2, TSC22D3, TSC22D4, TSEN34, TSEN54, TSFM, TSHR, TSLIG3A, TSLIG3C, TSNAXIP1, TSPAN12, TSPAN15, TSPAN33,
TSPAN4, TSPOAP1, TSSC4, TSTD2, TTC13, TTC19, TTC21B, TTC22, TTC31, TTC33, TTC38, TTC39B, TTC5, TTC7A, TTC7B, TTC9B, TTC9C, TTLL1, TTLL11, TTLL12, TTLL3, TTLL4, TTYH1, TTYH2, TUBA1B,
TUBA4A, TUBA4B, TUBB2A, TUBB2B, TUBB4A, TUBBP5, TUBGCP2, TUBGCP4, TUBGCP5, TUBGCP6, TUFM, TULP3, TWF1, TWF2, TWSG1, TXLNGY, TXNDC11, TXNDC12, TXNDC15, TXNDC9, TXNL4A, TXNRD1, TYMS, TYMSOS, TYRO3,
TYSND1, TYW2, TYW3, U2AF1, U2AF2, UBA6, UBAC1, UBAC2, UBAC2-AS1, UBALD1, UBASH3B, UBB, UBC, UBE2D1, UBE2D3, UBE2E3, UBE2G1, UBE2G2, UBE2J2, UBE2L6, UBE2N, UBE2O, UBE2Q1, UBE2Q2, UBE2Q2P1,
UBE2R2, UBE2T, UBE3A, UBE3D, UBE4B, UBFD1, UBN1, UBP1, UBQLN1, UBQLN4, UBR2, UBR7, UBTD2, UBTF, UBXN1, UBXN4, UCHL3, UCK1, UCK2, UCKL1, UFSP2, UGDH, UGP2, UGT1A5, UHRF2,
UIMC1, ULBP3, ULK2, ULK3, UMODL1, UMODL1-AS1, UNC13D, UNC45A, UNC5B, UNC5CL, UNC79, UNK, UNKL, UPF1, UPK2, UQCC2, UQCC4, UQCR11, UQCRB, UQCRC1, UQCRH, UQCRQ, UROS, USB1, USE1,
USF2, USH1G, USO1, USP12, USP15, USP2, USP21, USP22, USP25, USP27X, USP28, USP3, USP32, USP37, USP38, USP4, USP42, USP47, USP53, USPL1, UST, UTP14C, UTP23, UTP25, UTP3,
UTP6, UVSSA, VASH2, VASP, VAV1, VAV2, VCF2, VCP, VCPKMT, VDAC2, VDAC3, VDR, VEGFA, VEZT, VGLL2, VGLL4, VHL, VIM, VIPAS39, VIRMA, VKORC1, VNN3P, VPREB3, VPS13A, VPS13C,
VPS13D, VPS16, VPS18, VPS26A, VPS33A, VPS35, VPS35L, VPS36, VPS37A, VPS37C, VPS37D, VPS45, VPS4A, VPS4B, VPS54, VPS72, VPS8, VRK2, VRK3, VSIG10L, VSIR, VSTM2B, VSTM2L, VSTM4, VTA1,
VTI1A, VTI1B, VTRNA2-1, VWA2, VWA5B2, VWCE, WAPL, WARS1, WARS2, WASF1, WASHC5, WBP2, WBP4, WDFY2, WDR18, WDR19, WDR20, WDR25, WDR26, WDR27, WDR3, WDR33, WDR38, WDR41, WDR45B,
WDR6, WDR62, WDR70, WDR73, WDR77, WDR82, WDR88, WDR89, WDR90, WDR91, WFDC10A, WFDC3, WFDC6, WFDC9, WHAMM, WHRN, WIF1, WIPF2, WNK1, WNT1, WNT11, WNT2B, WNT4, WNT7A, WNT7B,
WNT8A, WNT9A, WRAP53, WRAP73, WRNIP1, WSB1, WSCD1, WSCD2, WWC1, WWOX, WWTR1-AS1, XKR4, XKR5, XKR6, XKR8, XKR9, XPOT, XPR1, XRCC4, XRCC5, XTBD1, XXYLT1, XYLB, YAF2, YARS2,
YBEY, YBX3, YDJC, YJU2, YKT6, YLPM1, YME1L1, YOD1, YPEL2, YPEL5, YTHDC1, YTHDC2, YTHDF1, YTHDF2, YWHAB, YWHAE, YWHAG, YY1, ZACN, ZAR1, ZBBX, ZBED11, ZBTB21, ZBTB3, ZBTB33,
ZBTB34, ZBTB39, ZBTB42, ZBTB44, ZBTB45, ZBTB7B, ZBTB8B, ZC2HC1A, ZC3H10, ZC3H12C, ZC3H12D, ZC3H13, ZC3H14, ZC3H7A, ZC3H7B, ZC3HAV1, ZC4H2, ZCCHC18, ZCCHC3, ZCCHC4, ZDHHC1, ZDHHC13, ZDHHC14, ZDHHC17, ZDHHC18,
ZDHHC22, ZDHHC23, ZDHHC3, ZDHHC5, ZDHHC6, ZDHHC8BP, ZEB1, ZEB1-AS1, ZFAND2A, ZFAND2B, ZFAND4, ZFC3H1, ZFHX3, ZFP14, ZFP3, ZFP30, ZFP36L1, ZFP36L2, ZFP41, ZFP62, ZFP64, ZFP69B, ZFP91, ZFP91-CNTF, ZFTA,
ZFX, ZFY, ZFYVE16, ZFYVE19, ZFYVE27, ZFYVE9, ZGPAT, ZGRF1, ZHX1, ZHX1-C8orf76, ZHX2, ZKSCAN2, ZMIZ1, ZMYM2, ZMYM3, ZMYM5, ZMYND10, ZMYND11, ZMYND12, ZNF114, ZNF14, ZNF140, ZNF142, ZNF174, ZNF180,
ZNF181, ZNF185, ZNF197, ZNF20, ZNF202, ZNF207, ZNF212, ZNF219, ZNF22, ZNF22-AS1, ZNF225, ZNF23, ZNF236, ZNF25, ZNF250, ZNF251, ZNF252P, ZNF252P-AS1, ZNF256, ZNF266, ZNF268, ZNF274, ZNF280B, ZNF280C, ZNF282,
ZNF296, ZNF3, ZNF302, ZNF319, ZNF34, ZNF341, ZNF345, ZNF346, ZNF354A, ZNF362, ZNF367, ZNF398, ZNF416, ZNF417, ZNF425, ZNF436, ZNF436-AS1, ZNF438, ZNF440, ZNF442, ZNF449, ZNF460, ZNF473, ZNF480, ZNF487,
ZNF491, ZNF502, ZNF503, ZNF503-AS1, ZNF503-AS2, ZNF507, ZNF511, ZNF514, ZNF518A, ZNF525, ZNF540, ZNF543, ZNF544, ZNF551, ZNF554, ZNF555, ZNF559, ZNF559-ZNF177, ZNF560, ZNF566, ZNF568, ZNF570, ZNF573, ZNF576, ZNF580,
ZNF581, ZNF582, ZNF584, ZNF587, ZNF589, ZNF592, ZNF593, ZNF594, ZNF595, ZNF599, ZNF605, ZNF607, ZNF611, ZNF616, ZNF618, ZNF620, ZNF638, ZNF639, ZNF641, ZNF664, ZNF664-RFLNA, ZNF674, ZNF675, ZNF681, ZNF692,
ZNF697, ZNF7, ZNF70, ZNF700, ZNF702P, ZNF706, ZNF716, ZNF718, ZNF746, ZNF747, ZNF75D, ZNF761, ZNF763, ZNF764, ZNF765, ZNF767P, ZNF768, ZNF772, ZNF777, ZNF778, ZNF783, ZNF785, ZNF786, ZNF787, ZNF788P,
ZNF790, ZNF808, ZNF815P, ZNF821, ZNF827, ZNF829, ZNF833P, ZNF84, ZNF843, ZNF853, ZNF860, ZNF878, ZNF890P, ZNHIT1, ZNHIT2, ZNHIT6, ZNRD2, ZNRF1, ZNRF2, ZRANB3, ZSCAN10, ZSCAN12, ZSCAN2, ZSCAN20, ZSCAN25,
ZSCAN26, ZSCAN29, ZSCAN32, ZSWIM6, ZSWIM7, ZUP1, ZW10, ZXDC, ZYG11A, ZYX, ZZEF1, ZZZ3

Gene set: CTCF_GM12866_hg19_2
